Organism: Homo sapiens
Source: Harmonizome dataset GeneRIF Biological Term Annotations
Set type: biological term
Association: gene-biological term associations from literature-supported statements describing functions of genes
Measurement: association by literature curation

Genes (15):
ANKK1, AVPR1A, COMT, DAO, DRD2, DRD3, ERBB4, FMR1, GNAS, GRIN1, GRIN2B, HTR2A, NRG1, RELA, TBX1

Gene list: prepulse
